positive regulation of cardiac neural crest cell migration involved in outflow tract morphogenesis
Mus musculus, Gene Ontology annotations

Any process that activates or increases the frequency, rate or extent of cardiac neural crest cell migration involved in outflow tract morphogenesis.

Identifier: GO:1905312
Synonyms: up regulation of cardiac neural crest cell migration involved in outflow tract morphogenesis; up-regulation of cardiac neural crest cell migration involved in outflow tract morphogenesis; upregulation of cardiac neural crest cell migration involved in outflow tract morphogenesis
Parent terms: is a positive regulation of cell migration; is a regulation of cardiac neural crest cell migration involved in outflow tract morphogenesis
Regulates: positively regulates cardiac neural crest cell migration involved in outflow tract morphogenesis
Aspect: biological process
Evidence codes: IDA direct assay; IGI genetic interaction

Genes annotated directly (3):
- Sema3c (sema domain, immunoglobulin domain (Ig), short basic domain, secreted, (semaphorin) 3C): involved in, IDA PMID:26053665
- Bmp7 (bone morphogenetic protein 7): involved in, IGI with Bmp4 PMID:23863481
- Bmp4 (bone morphogenetic protein 4): involved in, IGI with Bmp7 PMID:23863481
